negative regulation of dendritic spine development
Rattus norvegicus, Gene Ontology annotations

Any process that decreases the rate, frequency, or extent of dendritic spine development, the process whose specific outcome is the progression of the dendritic spine over time, from its formation to the mature structure.

Identifier: GO:0061000
Parent terms: is a negative regulation of developmental process; is a regulation of dendritic spine development
Regulates: negatively regulates dendritic spine development
Child terms with annotated genes: negative regulation of dendritic spine morphogenesis (10)
Aspect: biological process
Evidence codes: IDA direct assay; IMP mutant phenotype; ISO sequence orthology; ISS sequence or structural similarity

Genes annotated directly (9):
- Apoe (apolipoprotein E): acts upstream of or within, ISO
- Asap1 (ArfGAP with SH3 domain, ankyrin repeat and PH domain 1): acts upstream of or within, ISO
- Fstl4 (follistatin-like 4): acts upstream of or within, ISO
- Grin3a (glutamate ionotropic receptor NMDA type subunit 3A): involved in, IDA PMID:24297929
- Hdac2 (histone deacetylase 2): involved in, IMP PMID:23485013
- Mecp2 (methyl CpG binding protein 2): involved in, IMP PMID:24636259
- Ngfr (nerve growth factor receptor): involved in, IMP PMID:22548193
- Plk2 (polo-like kinase 2): involved in, IMP PMID:18723513
- Ptprs (protein tyrosine phosphatase, receptor type, S): involved in, ISS; ISO

Further genes annotated to more specific terms (10):
- Ube3a (ubiquitin protein ligase E3A)
- Nlgn3 (neuroligin 3)
- Dnm3 (dynamin 3)
- Pten (phosphatase and tensin homolog)
- Nlgn1 (neuroligin 1)
- Dtnbp1 (dystrobrevin binding protein 1)
- Twf1 (twinfilin actin-binding protein 1)
- Grm5 (glutamate metabotropic receptor 5)
- Efna1 (ephrin A1)
- Ngef (neuronal guanine nucleotide exchange factor)
